# oculocutaneous albinism

Organism: Caenorhabditis elegans
Source: Alliance of Genome Resources disease annotations
Evidence codes: IEA electronic annotation; ISO sequence orthology

A syndrome characterized by abnormal pigmentation of the skin, hair and eyes.

Associated genes (7):
- nsf-1 (Vesicle-fusing ATPase): implicated via orthology, IEA based on nsfb (Dre)
- tyr-1 (Putative tyrosinase-like protein tyr-1): implicated via orthology, IEA based on DCT (Hsa), TYR (Hsa), TYRP1 (Hsa), Tyr (Rno), dct (Dre), tyr
- tyr-2 (ShKT domain-containing protein): implicated via orthology, IEA based on DCT (Hsa), TYR (Hsa), TYRP1 (Hsa), Tyr (Mmu), Tyr (Rno), tyr
- tyr-3 (Putative tyrosinase-like protein tyr-3): implicated via orthology, IEA based on DCT (Hsa), TYR (Hsa), TYRP1 (Hsa), tyr (Dre)
- tyr-4 (ShKT domain-containing protein): implicated via orthology, IEA based on TYRP1 (Hsa), dct (Dre)
- tyr-5 (Tyrosinase copper-binding domain-containing protein): implicated via orthology, IEA based on DCT (Hsa), TYR (Hsa), TYRP1 (Hsa), Tyr (Mmu), Tyr (Rno), dct
- tyr-6 (Tyrosinase copper-binding domain-containing protein): implicated, ISO PMID:32273286 | implicated via orthology, IEA based on DCT (Hsa), dct (Dre)

Further genes annotated to more specific terms (20):
- aat-1 (Large neutral amino acids transporter small subunit 1)
- aat-3 (Large neutral amino acids transporter small subunit 1)
- aex-6 (small monomeric GTPase)
- apb-3 (AP-3 complex subunit beta)
- apd-3 (AP-3 complex subunit delta;AP-3 complex subunit delta domain-containing protein)
- blos-1 (Biogenesis of lysosome-related organelles complex 1 subunit 1)
- blos-2 (Biogenesis of lysosome-related organelles complex 1 subunit 2)
- ccz-1 (Vacuolar fusion protein CCZ1 homolog)
- dsbn-1 (Dysbindin protein homolog)
- glo-1 (Ras-related protein Rab)
- glo-2 (Biogenesis of lysosome-related organelles complex 1 subunit 6;Biogenesis of lysosome-related organelles complex 1 subunit 7)
- hlh-30 (Helix-loop-helix protein 30)
- kxd-1 (KxDL domain-containing protein)
- M57.2 (Geranylgeranyl transferase type-2 subunit alpha;Protein geranylgeranyltransferase type II)
- snpn-1 (SNAPIN protein homolog)
- T19D7.6 (LRRcap domain-containing protein)
- vps-33.1 (Vacuolar protein sorting-associated protein 33A)
- W09G3.6 (HPS5-like beta-propeller domain-containing protein;RING-type domain-containing protein)
- wdfy-3 (WD repeat and FYVE domain-containing protein 3)
- Y73B6BL.289 (Biogenesis of lysosome-related organelles complex 1 subunit 2)

Identifier: DOID:0050632
Synonyms: tyrosinase-negative albinism; tyrosinase-positive albinism; yellow mutant albinism
Parent terms: is a autosomal recessive disease; is a syndrome; is a Albinism
Child terms with annotated genes: Tietz syndrome (1); Nonsyndromic Oculocutaneous Albinism (6); Syndromic Oculocutaneous Albinism (18)
